# MIR5014

Organism: Arabidopsis thaliana
Source: miEAA, miRBase Family precursor

microRNAs (2):
ath-MIR5014a, ath-MIR5014b
